# histone H4R3 methyltransferase activity

Organism: Gallus gallus
Source: Gene Ontology annotations
Aspect: molecular function
Evidence codes: IEA electronic annotation; ISS sequence or structural similarity

Catalysis of the reaction: S-adenosyl-L-methionine + (histone H4)-arginine (position 3) = S-adenosyl-L-homocysteine + (histone H4)-N-methyl-arginine (position 3). This reaction is the addition of a methyl group to the arginine residue at position 3 of histone H4, producing histone H4R3me.

Genes annotated directly (3):
- PRMT3 (protein arginine methyltransferase 3): enables, IEA
- PRMT5 (protein arginine methyltransferase 5): enables, IEA
- PRMT7 (protein arginine methyltransferase 7): enables, IEA; ISS

Identifier: GO:0044020
Synonyms: histone H4KR3 methylation; histone H4R3 arginine methylase activity; histone methylase activity (H4-R3 specific); histone methyltransferase activity (H4-R3 specific); histone-arginine N-methyltransferase activity (H4-R3 specific)
Parent terms: is a protein-arginine N-methyltransferase activity; is a histone H4 methyltransferase activity
